Organism: Homo sapiens
Source: HGNC gene groups

Members (11):
- DYNC1H1 (dynein cytoplasmic 1 heavy chain 1)
- DYNC1I1 (dynein cytoplasmic 1 intermediate chain 1)
- DYNC1I2 (dynein cytoplasmic 1 intermediate chain 2)
- DYNC1LI1 (dynein cytoplasmic 1 light intermediate chain 1)
- DYNC1LI2 (dynein cytoplasmic 1 light intermediate chain 2)
- DYNLL1 (dynein light chain LC8-type 1)
- DYNLL2 (dynein light chain LC8-type 2)
- DYNLRB1 (dynein light chain roadblock-type 1)
- DYNLRB2 (dynein light chain roadblock-type 2)
- DYNLT1 (dynein light chain Tctex-type 1)
- DYNLT3 (dynein light chain Tctex-type 3)

Gene group: Dynein 1 complex subunits (DYNC1)
Cytoplasmic dynein-1 is a major microtubule-based motor critical for cell division. Dynein is essential for the formation and positioning of the mitotic spindle as well as the transport of various cargos in the cell. References: PMID:32083077, PMID:35006274.
Identifier: HGNC group 2028
Parent terms: subgroup of Dyneins, cytoplasmic (DYN)
